# Positive Regulation of Synaptic Transmission, GABAergic (GO:0032230)

Organism: Homo sapiens
Source: Enrichr library GO Biological Process 2026
Set type: genes annotated to a Gene Ontology biological process
Resource: http://www.geneontology.org/

Genes (9):
- ZDHHC12 (zDHHC palmitoyltransferase 12)
- HAP1 (huntingtin associated protein 1)
- NALCN (sodium leak channel, non-selective)
- NLGN1 (neuroligin 1)
- ZDHHC3 (zDHHC palmitoyltransferase 3)
- ADRA1A (adrenoceptor alpha 1A)
- NLGN2 (neuroligin 2)
- NPS (neuropeptide S)
- NRXN1 (neurexin 1)
